microRNA set: Sertoli Cell-Only Syndrome
Species: Homo sapiens
Database: miEAA, HMDD precursor

microRNAs (5):
- hsa-mir-517b
- hsa-mir-449a
- hsa-mir-34c
- hsa-mir-34b
- hsa-mir-449b
